Organism: Homo sapiens
Source: Alliance of Genome Resources disease annotations
Evidence codes: IAGP association of genotype and phenotype

Associated genes (1):
- PLCG2 (phospholipase C gamma 2): implicated, IAGP

Disease: familial cold autoinflammatory syndrome 3
A familial cold autoinflammatory syndrome characterized by autosomal dominant inheritance of development of cutaneous urticaria, erythema and pruritus in response to cold exposure with. FCAS3 has material basis in heterozygous deletion within the PLCG2 gene on chromosome 16q.
Identifier: DOID:0090064
Synonyms: FACU; familial atypical cold urticaria; FCAS3; phospholipase C gamma 2-associated antibody deficiency and immune dysregulation; PLAID; PLCG2-associated antibody deficiency and immune dysregulation
Parent terms: is a autosomal dominant disease; is a familial cold autoinflammatory syndrome; is a urticaria
